# Kabuki Syndrome 1

Organism: Rattus norvegicus
Source: Rat Genome Database disease ontology annotations
Evidence codes: ISO sequence orthology

Genes annotated directly (7):
- Kdm6a (lysine demethylase 6A): ISO from ClinVar PMID:23076834
- Kmt2d (lysine methyltransferase 2D): ISO from OMIM; ISO from ClinVar PMID:16199547
- Hcfc1 (host cell factor C1): ISO from ClinVar PMID:25741868
- Zbtb24 (zinc finger and BTB domain containing 24): ISO from ClinVar PMID:25741868
- Kmt2a (lysine methyltransferase 2A): ISO from ClinVar PMID:25741868
- Dnmt3b (DNA methyltransferase 3 beta): ISO from ClinVar PMID:25741868
- Kmt2b (lysine methyltransferase 2B): ISO from ClinVar PMID:25741868

Identifier: DOID:9001255
Synonyms: KABUK1
Parent terms: is a Kabuki syndrome
